Term: aorta endothelium
Species: Sus scrofa
Database: TISSUES (Jensen lab), knowledge channel; confidence from 1 to 5
Description: Simple squamous epithelium which lines the lumen side of the blood vessel.
Identifier: BTO:0000394
Parent terms: is a vascular endothelium; part of aorta
Aspect: BrendaTissueOBO

Genes annotated directly: confidence 4, UniProtKB-RC (7):
- CD46 (CD46 molecule)
- CD59 (CD59 molecule)
- ENTPD1 (ectonucleoside triphosphate diphosphohydrolase 1)
- JUP (junction plakoglobin)
- PECAM1 (platelet and endothelial cell adhesion molecule 1)
- SDC4 (syndecan 4)
- SELE (selectin E)
